# histone H3K9 trimethyltransferase activity

Organism: Sus scrofa
Source: Gene Ontology annotations
Aspect: molecular function
Evidence codes: IEA electronic annotation

Catalysis of the reaction: L-lysyl9-[histone H3] + 3 S-adenosyl-L-methionine = 3 H+ + N6,N6,N6-trimethyl-L-lysyl9-[histone H3] + 3 S-adenosyl-L-homocysteine. This reaction is the successive addition of three methyl groups to the unmethylated lysine residue at position 9 of histone H3, producing histone H3K9me3.

Genes annotated directly (1):
- SUV39H2 (SUV39H2 histone lysine methyltransferase): enables, IEA

Identifier: GO:0140949
Synonyms: histone H3K9 mono/di/trimethylase activity; histone H3K9 trimethylase activity; histone lysine N-trimethyltransferase activity (H3-K9 specific)
Parent terms: is a histone H3K9 methyltransferase activity
